# acromesomelic dysplasia 3

Organism: Rattus norvegicus
Source: Rat Genome Database disease ontology annotations
Evidence codes: ISO sequence orthology

An acromesomelic dysplasia that is characterized by short stature and shortened limbs with severe distal limb anomalies with rudimentary fingers and toes and that has material basis in homozygous mutation in the BMPR1B gene on chromosome 4q22.

Genes annotated directly (1):
- Bmpr1b (bone morphogenetic protein receptor type 1B): ISO from OMIM; ISO from ClinVar PMID:14523231; ISO from CTD PMID:15805157

Identifier: DOID:0081237
Synonyms: acromesomelic chondrodysplasia, with genital anomalies; acromesomelic chondrodysplasia with or without genital anomalies; acromesomelic dysplasia, Demirhan type; AMD3; AMDD
Parent terms: is a autosomal recessive disease; is a acromesomelic dysplasia; is a ovarian disease; is a Congenital Limb Deformities
